# Atypical Haemolytic Uraemic Syndrome_MPGN

Organism: Homo sapiens
Source: PanelApp Australia gene panels (green: diagnostic grade; amber: borderline; red: low evidence)

Renal complement disorders panel including atypical Haemolytic Uraemic Syndrome (aHUS) and Membranoproliferative Glomerulonephritis (MPGN). This panel was developed and is maintained by the KidGen Collaborative, and is a consensus panel used by VCGS and RMH. The contents of this panel have been compared against the Genomics England PanelApp aHUS and MPGN panels, and discrepancies have been reviewed and resolved by Chirag Patel and Zornitza Stark, with reciprocal reviews provided to Genomics England. 09/01/2020

Genes on the panel (16):
- TSEN2 (tRNA splicing endonuclease subunit 2): green, (biallelic; TRACK syndrome)
- CFI (complement factor I): green, (both monoallelic and biallelic (but biallelic mutations cause a more severe disease form); {Haemolytic uremic syndrome, atypical, susceptibility to, 3} MIM#612923) PMID:29292855 PMID:28942469
- VTN (vitronectin): red, (monoallelic; Atypical haemolytic uraemic syndrome) PMID:30377230
- DGKE (diacylglycerol kinase epsilon): red, (biallelic; Nephrotic syndrome, type 7, MIM# 615008) PMID:23274426 PMID:23542698
- C1GALT1C1 (C1GALT1 specific chaperone 1): green, (x-linked; Haemolytic uraemic syndrome, atypical, 8, with rhizomelic short stature, MIM# 301110) PMID:36599939 PMID:37216524
- CFH (complement factor H): green, (both monoallelic and biallelic (but biallelic mutations cause a more severe disease form); {Haemolytic uremic syndrome, atypical, susceptibility to, 1} MIMI#235400) PMID:27572114 PMID:25814826
- CFHR1 (complement factor H related 1): green, (both monoallelic and biallelic; {Hemolytic uremic syndrome, atypical, susceptibility to} MIM#235400) PMID:32424742
- CFHR3 (complement factor H related 3): green, (both monoallelic and biallelic; {Hemolytic uremic syndrome, atypical, susceptibility to} MIM#235400) PMID:32424742
- THBD (thrombomodulin): red, (monoallelic; {Hemolytic uremic syndrome, atypical, susceptibility to, 6}; OMIM #612926) PMID:19625716
- ADAMTS13 (ADAM metallopeptidase with thrombospondin type 1 motif 13): amber, (biallelic; Thrombotic thrombocytopenic purpura, familial, OMIM #274150)
- CFB (complement factor B): green, (monoallelic; Haemolytic uremic syndrome, atypical, susceptibility to, 4, MIM# 612924) PMID:33725982 PMID:33273796
- CFHR2 (complement factor H related 2): green, (both monoallelic and biallelic; C3 glomerulopathy; C3G) PMID:24334459 PMID:23728178
- MMACHC (metabolism of cobalamin associated C): green, (biallelic; Methylmalonic aciduria and homocystinuria, cblC type, MIM#277400)
- CFHR5 (complement factor H related 5): green, (monoallelic; Nephropathy due to CFHR5 deficiency, MIM#614809) PMID:30844074 PMID:30197990
- CD46 (CD46 molecule): green, (both monoallelic and biallelic (but biallelic mutations cause a more severe disease form); {Susceptibility to atypical hemolytic uremic syndrome 2} (MIM#612922), AD, AR; Atypical hemolytic uremic syndrome 2) PMID:26054645 PMID:26826462
- C3 (complement C3): green, (monoallelic; {Hemolytic uremic syndrome, atypical, susceptibility to, 5}, MIM# 612925) PMID:18796626 PMID:34248927

Parent terms: is a Renal and urinary tract disorders
